# tRNA aminoacylation for protein translation

Organism: Homo sapiens
Source: miEAA, miRPathDB GO Biological process mature

microRNAs (5):
- hsa-miR-16-5p
- hsa-miR-331-3p
- hsa-miR-193b-3p
- hsa-miR-484
- hsa-miR-155-5p
